GO term: U2-type prespliceosome assembly
Species: Aspergillus nidulans FGSC A4
Database: Gene Ontology annotations
Description: The aggregation, arrangement and bonding together of a set of components to form an U2-type prespliceosome.
Identifier: GO:1903241
Synonyms: major prespliceosome assembly; major prespliceosome formation; U2-type prespliceosome formation
Parent terms: is a spliceosomal complex assembly
Aspect: biological process
Evidence codes: IBA biological aspect of ancestor

Genes annotated directly (2):
- ANIA_01188 (U2 snRNP complex subunit CUS2): involved in, IBA
- ANIA_05530 (spliceosome assembly protein PRP11): involved in, IBA
